Organism: Homo sapiens
Source: Enrichr library BioPlex 2017
Set type: proteins that physically interact with the named protein or belong to its complex
Resource: http://bioplex.hms.harvard.edu/

Genes (19):
- CHRND (cholinergic receptor nicotinic delta subunit)
- ENTREP3 (endosomal transmembrane epsin interactor 3)
- GABRA6 (gamma-aminobutyric acid type A receptor subunit alpha6)
- GABRD (gamma-aminobutyric acid type A receptor subunit delta)
- IL17RB (interleukin 17 receptor B)
- KCNS3 (potassium voltage-gated channel modifier subfamily S member 3)
- KIR3DL2 (killer cell immunoglobulin like receptor, three Ig domains and long cytoplasmic tail 2)
- LRRN2 (leucine rich repeat neuronal 2)
- MCOLN3 (mucolipin TRP cation channel 3)
- PCDHB11 (protocadherin beta 11)
- PCDHB7 (protocadherin beta 7)
- PCDHGB4 (protocadherin gamma subfamily B, 4)
- RNF170 (ring finger protein 170)
- RNF185 (ring finger protein 185)
- SLC17A2 (solute carrier family 17 member 2)
- SLC39A8 (solute carrier family 39 member 8)
- SLC4A8 (solute carrier family 4 member 8)
- TNFRSF10A (TNF receptor superfamily member 10a)
- ZNRF4 (zinc and ring finger 4)

Set: ST7L
